# AGO2

Organism: Homo sapiens
Source: miEAA, NPInter precursor

microRNAs (5):
hsa-mir-148a, hsa-mir-148b, hsa-mir-150, hsa-mir-6766, hsa-mir-98
